Gene set: intermediate-density lipoprotein particle
Species: Homo sapiens
Database: Harmonizome dataset GO Cellular Component Annotations 2025
Description: A triglyceride-rich lipoprotein particle that typically contains APOB100, APOE and APOCs and has a density of 1.006-1.019 g/ml and a diameter of between 25-30 nm. IDL particles are found in blood and are formed by the delipidation of very-low-density lipoprotein particles (VLDL). IDL particles are removed from blood by the liver, following binding to the APOE receptor, or are converted to low-density lipoprotein (LDL). (Gene Ontology, GO_0034363)
Link: http://amigo.geneontology.org/amigo/term/GO:0034363
Set type: cellular component
Association: gene-cellular component associations from curated gene annotations
Measurement: association by literature curation

Genes (5):
APOC2, APP, APOB, APOE, APOC3
